negative regulation of cell migration involved in sprouting angiogenesis (GO:0090051)
Mus musculus, miEAA, GO Annotations mature

microRNAs (2):
mmu-miR-320-3p mmu-miR-146a-5p
